# fatty acid oxidation

Organism: Caenorhabditis elegans
Source: Gene Ontology annotations
Aspect: biological process
Evidence codes: ISS sequence or structural similarity

The removal of one or more electrons from a fatty acid, with or without the concomitant removal of a proton or protons, by reaction with an electron-accepting substance, by addition of oxygen or by removal of hydrogen.

Genes annotated directly (1):
- paqr-1 (Adiponectin receptor protein 1;Progestin and adipoQ receptor-like protein 1): involved in, ISS

Further genes annotated to more specific terms (50):
- B0272.3 (putative 3-hydroxyacyl-CoA dehydrogenase B0272.3)
- acox-3 (Acyl-coenzyme A oxidase acox-3)
- acox-1.6 (Acyl-coenzyme A oxidase)
- acox-1.1 (Acyl-coenzyme A oxidase acox-1.1)
- F54C8.1 (putative 3-hydroxyacyl-CoA dehydrogenase F54C8.1)
- ech-5 (Enoyl-CoA hydratase, mitochondrial)
- etfb-1 (Electron transfer flavoprotein subunit beta)
- F54D5.7 (putative glutaryl-CoA dehydrogenase, mitochondrial)
- acox-1.3 (Acyl-coenzyme A oxidase acox-1.3)
- acdh-8 (medium-chain acyl-CoA dehydrogenase)
- acox-1.2 (Acyl-coenzyme A oxidase acox-1.2)
- ZK550.6 (putative phytanoyl-CoA dioxygenase)
- ech-8 (Enoyl-CoA Hydratase)
- acdh-7 (Medium-chain specific acyl-CoA dehydrogenase, mitochondrial)
- etfa-1 (putative electron transfer flavoprotein subunit alpha, mitochondrial)
- hacd-1 (3-hydroxyacyl-CoA dehydrogenase)
- acdh-5 (medium-chain acyl-CoA dehydrogenase)
- ech-7 (putative enoyl-CoA hydratase, mitochondrial)
- ech-6 (putative enoyl-CoA hydratase, mitochondrial)
- ech-1.2 (Trifunctional enzyme subunit alpha, mitochondrial)
- decr-1.2 (putative 2,4-dienoyl-CoA reductase decr-1.2)
- pmp-5 (ABC transmembrane type-1 domain-containing protein;ABC transporter domain-containing protein)
- acaa-2 (3-ketoacyl-CoA thiolase, mitochondrial)
- T26C12.1 (2-hydroxyacyl-CoA lyase 2)
- acox-1.5 (putative acyl-coenzyme A oxidase acox-1.5)
- pmp-3 (ATP-binding cassette sub-family D member 4)
- phyh-1 (phytanoyl-CoA dioxygenase)
- hadb-1 (putative 3-ketoacyl-CoA thiolase)
- pmp-2 (Peroxisomal Membrane Protein related)
- cpt-2 (Calponin-homology (CH) domain-containing protein;Choline/carnitine acyltransferase domain-containing protein)
- acdh-10 (putative medium-chain specific acyl-CoA dehydrogenase 10, mitochondrial)
- acdh-6 (putative acyl-CoA dehydrogenase 6)
- Y25C1A.13 (Delta(3,5)-Delta(2,4)-dienoyl-CoA isomerase, mitochondrial)
- decr-1.1 (putative oxidoreductase F53C11.3)
- dhs-28 (Ketoreductase domain-containing protein)
- pmp-4 (ABC transporter domain-containing protein)
- C32E8.9 (Ethylmalonyl-CoA decarboxylase)
- ech-9 (Enoyl-CoA Hydratase)
- B0272.4 (enoyl-CoA hydratase/isomerase family protein)
- ech-4 (Delta(3),Delta(2)-enoyl-CoA isomerase)
- F42G2.7 (Phytanoyl-CoA dioxygenase;phytanoyl-CoA dioxygenase)
- acox-1.4 (Acyl-coenzyme A oxidase acox-1.4)
- pmp-1 (ABC transporter domain-containing protein)
- hacl-1 (2-hydroxyacyl-CoA lyase)
- acds-10 (Acyl-CoA dehydrogenase family member 11)
- ech-1.1 (Trifunctional enzyme subunit alpha, mitochondrial)
- cpt-1 (carnitine O-palmitoyltransferase)
- decr-1.3 (putative 2,4-dienoyl-CoA reductase 3)
- maoc-1 (MaoC-like domain-containing protein)
- F58A6.1 (Delta(3,5)-Delta(2,4)-dienoyl-CoA isomerase, mitochondrial)

Identifier: GO:0019395
Parent terms: is a fatty acid metabolic process; is a lipid oxidation
Child terms with annotated genes: fatty acid alpha-oxidation (5); fatty acid beta-oxidation (45)
